Organism: Drosophila melanogaster
Source: GTRD 18.06
Method: at least one ChIP-seq meta-cluster of the factor in the promoter, -1000 to +100 bp from the transcription start site

Bound genes (191):
mRpL41, CG43658, Arl1, Lrpprc2, RpL17, yps, Vha68-2, RpL24, snoRNA:Or-CD11c, ph-d, brm, plu, RpS19a, RpS23, TTLL5, CG14100, CG5098, CG42613, elav, vig2, nxf4, Ptpmeg2, Hsp83, D2hgdh, snoRNA:Psi28S-1232,
CG4820, asRNA:CR44512, CG1275, CIA30, sgll, CG42784, RpS28b, CG7148, RpL27A, Ndf, lncRNA:CR31840, RpS18, CG33170, lncRNA:CR44895, WASp, Gprk2, CG11309, RpS14b, CG15747, RpL28, Shawn, CG42699, Ten-a, snoRNA:Me18S-C1831, Sk2,
CG11892, cpo, MAPk-Ak2, Atf3, snoRNA:Or-aca5, mRpS10, asRNA:CR46005, moody, Alg3, Snx21, tous, jp, GstE10, dpr20, snoRNA:Me28S-G3255a, lncRNA:CR43287, snoRNA:Me28S-A774a, lncRNA:CR42657, bbx, lncRNA:CR31044, Ubr3, aph-1, CG13018, RpL27, FBgn0260441,
Nopp140, eIF2Bbeta, bark, tun, Obp99b, lncRNA:CR43126, Lon, CG33143, RpS10b, eEF1gamma, Boot, CG4829, tzn, lncRNA:CR42794, amon, TRAM, goe, CG13501, CG34355, nej, CG3104, Nup37, CG8249, CG1635, Tob,
eIF6, CG2993, CG5757, CG7632, Tcs5, bys, PNPase, CG8132, CG3698, asRNA:CR45928, RpS15Aa, snoRNA:Me28S-A982a, Mkk4, Mtl, sls, snoRNA:Psi28S-2949, eIF1, Mpc1, RpL35A, Ugalt, Uhg4, snoRNA:Or-CD11a, FBgn0259700, t-cup, Regnase-1,
POLDIP2, l(1)G0320, CG8908, RpS5a, CG7737, RpS27, InR, Setd3, CG5335, Son, lncRNA:CR43431, CG31886, GstE1, Top1, CG32196, CG16956, fkh, CG7601, PIG-F, htk, CHMP2B, snoRNA:Psi18S-1347a, CG5541, CG5611, Toll-7,
CG43850, mars, Cmpk, CR33222, mir-308, CG13016, Kap-alpha3, CG33169, Hsc70-3, snoRNA:Me28S-A774b, Art3, Chchd2, RpL34b, bgcn, CG14853, sp3, RpL4, lncRNA:CR45809, dve, RpS6, Hr51, RpS21, Elp5, CG14965, BCAS2,
Adk2, ph-p, snoRNA:Or-aca2, Sodh2, px, snoRNA:Or-CD11b, CG4586, CG3358, Rok, SLIRP2, vig, CG42353, CG31510, CG8079, RpS25, org-1

Factor: BuGZ (Bub3 interacting GLEBS and Zinc finger domain protein)
